GeneRIF Biological Term Annotations
Organism: Homo sapiens
Source: Harmonizome
Statements describing functions of genes distilled from biomedical publications

## antiprotease
Genes: PI3, SERPINB3, SLPI, TGFB1, TNFAIP6

## entpd5
ectonucleoside triphosphate diphosphohydrolase 5. The protein encoded by this gene is similar to E-type nucleotidases (NTPases)/ecto-ATPase/apyrases. NTPases, such as CD39, mediate catabolism of extracellular nucleotides. ENTPD5 contains 4 apyrase-conserved regions which is characteristic of NTPases. [provided by RefSeq, Jan 2009] (NCBI Entrez Gene Database, 957)
Genes: AKT1, ENTPD5, MIR182

## disruptors
Genes: AR, ESR1, ESR2, EZH2, PGR

## tak1catalyzed
Genes: IKBKB, MAP3K7

## tfip11
tuftelin interacting protein 11. TFIP11 is a nuclear speckle-localized protein that may play a role in spliceosome disassembly in Cajal bodies (Stanek et al., 2008 [PubMed 18367544]).[supplied by OMIM, Apr 2009] (NCBI Entrez Gene Database, 24144)
Genes: AMELX, ENAM, TFIP11, TUFT1

## troponintropomyosin
Genes: TNNC1, TNNI3

## cirbp
cold inducible RNA binding protein.  (NCBI Entrez Gene Database, 1153)
Genes: CIRBP, IL1B, NFKB1, RBM3

## megaesophagus
Genes: FHIT, VIP

## tur
Genes: BSG, MAPK1, PARP1, RELA

## hjurpcenpahistone
Genes: CENPA, H4C16, HJURP

## synpo2
synaptopodin 2.  (NCBI Entrez Gene Database, 171024)
Genes: BAG3, DKK1, MYCN

## igrov1
Genes: HMGA2, ITGAV, VTN

## d58
Genes: CYP2C19, CYP2E1

## dnm3
dynamin 3. This gene encodes a member of a family of guanosine triphosphate (GTP)-binding proteins that associate with microtubules and are involved in vesicular transport. The encoded protein functions in the development of megakaryocytes. Alternative splicing results in multiple transcript variants. [provided by RefSeq, May 2013] (NCBI Entrez Gene Database, 26052)
Genes: CDO1, DNM1, DNM3, MEIS1

## eaf2
ELL associated factor 2.  (NCBI Entrez Gene Database, 55840)
Genes: EAF2, HIF1A, RB1

## dnlz
DNL-type zinc finger.  (NCBI Entrez Gene Database, 728489)
Genes: DNLZ, HSPA9

## d422a
Genes: NME1, PRUNE1

## nkiras2
NFKB inhibitor interacting Ras-like 2.  (NCBI Entrez Gene Database, 28511)
Genes: NKIRAS2, TNFAIP3

## rem2
RAS (RAD and GEM)-like GTP binding 2.  (NCBI Entrez Gene Database, 161253)
Genes: CAMK2A, CCND1, CDKN2A, REM2, TP53

## erlin1
ER lipid raft associated 1.  (NCBI Entrez Gene Database, 10613)
Genes: ERLIN1, ERLIN2

## arpp21
cAMP-regulated phosphoprotein, 21kDa. This gene encodes a cAMP-regulated phosphoprotein. The encoded protein is enriched in the caudate nucleus and cerebellar cortex. A similar protein in mouse may be involved in regulating the effects of dopamine in the basal ganglia. Alternate splicing results in multiple transcript variants. [provided by RefSeq, Jun 2012] (NCBI Entrez Gene Database, 10777)
Genes: ARPP21, CLASP2

## xlcsnb
Genes: CACNA1F, NYX

## cb15p454473
Genes: ARRB2, CNR1

## cherp
calcium homeostasis endoplasmic reticulum protein.  (NCBI Entrez Gene Database, 10523)
Genes: CHERP, ITPR1, PDCD6, RYR1

## cxcl1cxcl9
Genes: CXCL1, CXCL9

## pla2iia
Genes: ICAM1, LPA, PECAM1, PLA2G2A

## rnase2
ribonuclease, RNase A family, 2 (liver, eosinophil-derived neurotoxin). The protein encoded by this gene is a non-secretory ribonuclease that belongs to the pancreatic ribonuclease family, a subset of the ribonuclease A superfamily. The protein antimicrobial activity against viruses. [provided by RefSeq, Oct 2014] (NCBI Entrez Gene Database, 6036)
Genes: ANG, EPX, RNASE2, RNASE3, RUNX1, RUNX1T1

## cyp4501a1
Genes: GSTM1, GSTT1

## kpna7
karyopherin alpha 7 (importin alpha 8).  (NCBI Entrez Gene Database, 402569)
Genes: KPNA1, KPNA6, KPNA7

## foxo3afkhrl1
Genes: BCL2L11, FOXO3, RUNX3

